Organism: Homo sapiens
Source: Harmonizome dataset GeneSigDB Published Gene Signatures
Set type: PubMedID
Association: gene-PubMedID associations by PubMedID of publication reporting gene signature
Measurement: association by data aggregation

Genes (16):
- ADORA1 (adenosine A1 receptor)
- BMP8A (bone morphogenetic protein 8a)
- CBLB (Cbl proto-oncogene B)
- CDC23 (cell division cycle 23)
- CDK7 (cyclin dependent kinase 7)
- EPB41L2 (erythrocyte membrane protein band 4.1 like 2)
- FGFR1 (fibroblast growth factor receptor 1)
- LAMA3 (laminin subunit alpha 3)
- NOTCH4 (notch receptor 4)
- PPP3R1 (protein phosphatase 3 regulatory subunit B, alpha)
- RXRA (retinoid X receptor alpha)
- SERPINA5 (serpin family A member 5)
- SMAD6 (SMAD family member 6)
- SYK (spleen associated tyrosine kinase)
- TAPBP (TAP binding protein)
- TNFSF13B (TNF superfamily member 13b)

Gene set: 18959789-Table5
Study: PMID:18959789
Link: http://genesigdb.org/genesigdb/signaturedetail.jsp?signatureId=18959789-Table5
